MP:0005582 increased renin activity
Mus musculus, Enrichr library MGI Mammalian Phenotype 2017

Set type: genes associated with a phenotype

Genes (12):
- Ace (angiotensin I converting enzyme)
- Agtr1a (angiotensin II receptor, type 1a)
- Cyp11b1 (cytochrome P450, family 11, subfamily b, polypeptide 1)
- Drd3 (dopamine receptor D3)
- Nos2 (nitric oxide synthase 2, inducible)
- Nr3c1 (nuclear receptor subfamily 3, group C, member 1)
- Nr3c2 (nuclear receptor subfamily 3, group C, member 2)
- Ptger1 (prostaglandin E receptor 1 (subtype EP1))
- Slc5a2 (solute carrier family 5 (sodium/glucose cotransporter), member 2)
- Vav2 (vav guanine nucleotide exchange factor 2)
- Vav3 (vav guanine nucleotide exchange factor 3)
- Vdr (vitamin D (1,25-dihydroxyvitamin D3) receptor)
